Gene group: Water channel proteins (WCP)
Species: Drosophila melanogaster
Database: FlyBase gene groups
Identifier: FBgg0000652
Parent terms: subgroup of Channels and pores (TMCAP)
Child terms with annotated genes: S-aquaporins (SAQP) (1); Aquaporins (AQP) (3); Aquaglyceroporins (AQGP) (4)

S-aquaporins (SAQP) (1):
AQP

Aquaporins (AQP) (3):
Drip, bib, Prip

Aquaglyceroporins (AQGP) (4):
- Eglp3 (Entomoglyceroporin 3)
- Eglp1 (Entomoglyceroporin 1)
- Eglp4 (Entomoglyceroporin 4)
- Eglp2 (Entomoglyceroporin 2)
